Disease: Dog Diseases
Species: Homo sapiens
Database: Rat Genome Database disease ontology annotations
Description: Diseases of the domestic dog (Canis familiaris). This term does not include diseases of wild dogs, WOLVES; FOXES; and other Canidae for which the heading CARNIVORA is used.
Identifier: DOID:9006855
Synonyms: Canine Disease; Canine Diseases; Dog Disease
Parent terms: is a Animal Diseases
Evidence codes: EXP inferred from experiment

Genes annotated directly (2):
- COMMD1 (copper metabolism domain containing 1): EXP from CTD PMID:17919502
- DNM1 (dynamin 1): EXP from CTD PMID:18806795
